Phenotype: Trifascicular block
Species: Homo sapiens
Database: Human Phenotype Ontology gene annotations
Description: Abnormal conduction in all three divisions of the intraventricular conducting tissue.
Identifier: HP:0011715
Parent terms: is a Bundle branch block

Genes with this phenotype in their diseases (22):
- ABCC9 (ATP binding cassette subfamily C member 9): Brugada syndrome (ORPHA:130, very rare)
- AKAP9 (A-kinase anchoring protein 9): Brugada syndrome (ORPHA:130, very rare)
- CACNA1C (calcium voltage-gated channel subunit alpha1 C): Brugada syndrome (ORPHA:130, very rare)
- CACNA2D1 (calcium voltage-gated channel auxiliary subunit alpha2delta 1): Brugada syndrome (ORPHA:130, very rare)
- CACNB2 (calcium voltage-gated channel auxiliary subunit beta 2): Brugada syndrome (ORPHA:130, very rare)
- GPD1L (glycerol-3-phosphate dehydrogenase 1 like): Brugada syndrome (ORPHA:130, very rare)
- HCN4 (hyperpolarization activated cyclic nucleotide gated potassium channel 4): Brugada syndrome (ORPHA:130, very rare)
- KCND3 (potassium voltage-gated channel subfamily D member 3): Brugada syndrome (ORPHA:130, very rare)
- KCNE3 (potassium voltage-gated channel subfamily E regulatory subunit 3): Brugada syndrome (ORPHA:130, very rare)
- KCNE5 (potassium voltage-gated channel subfamily E regulatory subunit 5): Brugada syndrome (ORPHA:130, very rare)
- KCNJ8 (potassium inwardly rectifying channel subfamily J member 8): Brugada syndrome (ORPHA:130, very rare)
- PKP2 (plakophilin 2): Brugada syndrome (ORPHA:130, very rare)
- RANGRF (RAN guanine nucleotide release factor): Brugada syndrome (ORPHA:130, very rare)
- SCN10A (sodium voltage-gated channel alpha subunit 10): Brugada syndrome (ORPHA:130, very rare)
- SCN1B (sodium voltage-gated channel beta subunit 1): Brugada syndrome (ORPHA:130, very rare)
- SCN2B (sodium voltage-gated channel beta subunit 2): Brugada syndrome (ORPHA:130, very rare)
- SCN3B (sodium voltage-gated channel beta subunit 3): Brugada syndrome (ORPHA:130, very rare)
- SCN5A (sodium voltage-gated channel alpha subunit 5): Brugada syndrome (ORPHA:130, very rare)
- SCNN1A (sodium channel epithelial 1 subunit alpha): Brugada syndrome (ORPHA:130, very rare)
- SEMA3A (semaphorin 3A): Brugada syndrome (ORPHA:130, very rare)
- SLMAP (sarcolemma associated protein): Brugada syndrome (ORPHA:130, very rare)
- TRPM4 (transient receptor potential cation channel subfamily M member 4): Brugada syndrome (ORPHA:130, very rare)
